Disease: gingival fibromatosis
Species: Caenorhabditis elegans
Database: Alliance of Genome Resources disease annotations
Description: A gingival overgrowth characterized by benign, slowly progressive, nonhemorrhagic, fibrous enlargement of the oral masticatory mucosa.
Identifier: DOID:0060466
Synonyms: fibromatosis gingivae; gingival fibromatoses; hereditary gingival fibromatosis; hereditary gingival hyperplasia
Parent terms: is a gingival overgrowth; is a Mouth Abnormalities
Child terms with annotated genes: gingival fibromatosis 1 (1)
Evidence codes: IEA electronic annotation

Associated genes (1):
- sos-1 (Son of sevenless homolog): implicated via orthology, IEA based on SOS1 (Hsa)
